Organism: Homo sapiens
Source: Enrichr library Rummagene transcription factors
Set type: gene sets mined from supplementary tables of open-access papers
Resource: https://rummagene.com/

Genes (556):
PSG8, LGALS7, SLC2A1, PMEPA1, VMP1, SSU72, EIF4EBP1, XBP1, NECTIN4, GADD45B, CYP24A1, FHL2, DDI2, TAGLN2, AKAP9, FABP5P3, PTX3, TIMP3, TMSB4X, MAP1LC3B, RB1, PTTG1IP, CREB5, PTN, ARRDC4,
MAST4, MKRN4P, MYH9, CYSTM1, STMN1, SGMS2, DKKL1, FCGBP, RASSF1, EPHB3, CEACAM7, LMNA, CD24, TRIM25, CCN1, GAS6, DMKN, HS2ST1, SLC5A1, ATXN7L3B, EFNA5, CTSC, SNRPD1, SLC39A14, POR,
RAB10, GSN, H1-2, PLPP2, LY6D, IGSF8, MANF, GABARAPL3, SMPDL3A, BCAM, RPS11, HMGB2, ACOT2, NOP56, HOMER2, AHNAK, SBSN, LAS1L, JPT1, FOS, NCOA7, HEG1, RBMS1, CCK, SRSF7,
ZNRF1, ETS2, SYNE4, ZFP36L1, SAA2, SELENOP, CXCL5, SCN1B, ITM2B, SNW1, KLC3, CRABP2, EHD1, CALM1, PLIN2, TRABD, CSTB, SHISA2, LAP3, TPM3, CEACAM5, TSPO, TUBA1A, STAT3, DAB2,
TSC22D1, ARRDC3, TGM2, ZFAND5, CXADR, RSPO1, PIEZO1, PABPC3, GABARAPL1, FOXQ1, ELF3, CYB561, TMPRSS13, CEBPB, JDP2, PLET1, GM2A, POSTN, C3, SLC6A6, H1-0, PDZK1IP1, LCN2, CD44, CIDEA,
BPTF, ARF5, WNT7B, AREG, GSTM1, NFKBIA, IGFBP5, CGREF1, RPS26P11, KLF7, S100A16, NFKBIB, FLNB, S100A11, PTGES, ETS1, ZMIZ1, UQCRFS1P1, CELSR2, U2AF1, CXCL2, TIMP1, F11R, S100A8, ECM1,
SLC20A1, FOXC1, HMGB1, TFAP2B, SCARB1, EIF3H, CYCS, ATOX1, S100A10, BNIP3L, CTDSP2, FAM107B, WIPI2, DDX5, LITAF, PIK3R1, RALGDS, CRIP2, TSPAN3, APOD, TMEM234, LIMA1, CHIC2, CDKN1A, CAVIN3,
CLDN1, TNFAIP2, GPX1, CALD1, CXCL1, UBB, H1-4, TSPAN8, TUBB4B, EZR, JCHAIN, UQCRFS1, CD63, MAP3K1, RPL27, MSRB1, CSF3, GSTM5, GADD45G, CXCL3, PFKL, M6PR, ENO1, FOSL2, KLF4,
PRR13, TUBB2A, PSG3, ADAMTS4, ACOT1, EEIG1, PABPC1, ID2, ABCC3, PSG4, TNF, TNFRSF12A, TKT, SAA1, COX7A2L, DACT2, HMOX1, SLC12A2, LIF, RAMAC, TRIM8, GJB2, NUCLEOLIN, LRRC8A, MAT2A,
BTG1, MAP7D1, RP9, ERP29, MCL1, H2AZ1, SPRY2, ST6GALNAC4, ITGAV, IRX1, IFT43, SLPI, CSN3, S100A13, PDK4, MSN, MAP1LC3B2, YPEL3, AQP3, TUBA4A, SERPINE1, UBE2C, HYPK, KRT17, RCHY1,
ARID5B, KRT18, NDRG1, RIN2, MAFB, GAPDH, PHPT1, PTPRF, EMP1, H2AZ2, SPP1, CITED2, BTN1A1, RABAC1, PPP2CA, DBI, PLEKHG3, CEACAM1, PNRC2, C4A, RPL6, CXCL16, PLEKHM2, TNFRSF1B, SQSTM1,
SPPL2A, CEACAM6, KLF13, BCL3, UBALD2, POLR2L, S100A1, IFITM3, ACLY, CAMK2N1, FAM32A, ABHD17C, CSN1S1, TUBB2B, CYP1B1, PNRC1, BTG2, H3-3A, OXA1L, OSTC, GCH1, RPS28, SLC5A8, HMGN5, HPR,
GIPC1, TPST2, CRISPLD2, IER2, MFGE8, PPP1CB, RPS26, GJA1, HILPDA, COL16A1, JUN, MED24, GRB7, NOS1AP, H3-5, COMT, RSRP1, EGLN3, PNISR, CELF2, NSMF, PSG1, DUSP14, HSP90AA4P, OGFRL1,
PSAP, C4B_2, PSG7, STX5, RRS1, PPM1H, C4B, CD200, ALDOC, SLC28A3, CLDN3, BAIAP2, SUMO1, QSOX1, SNRPG, UBALD1, HES1, RPS18, SECISBP2L, MRPL14, ARMCX2, IL1RN, ANKRD11, XDH, SOD2,
SDC1, AK2, UBD, KLHL21, ZC3H12A, TANC1, KLF5, CHMP2B, KRT7, PFKFB3, VAT1, IFITM2, ANXA2P2, ARL6IP5, EEF2, SGMS1, LALBA, ICAM1, ATP2B1, PTPN1, PRELP, COL9A1, HBEGF, NFKBIZ, TNRC6A,
CP, F3, PHLDA1, EIF3E, CITED4, FABP5, SFN, ARPC4, PEAK1, FRAT2, EGR1, CSF1, CSRP1, RPL3, PPIF, TAGLN, PDLIM4, SGK1, TGFBR1, HK2, RGMA, RHPN2P1, ANXA8, HMGN1, VEGFA,
ACTB, NUPR1, CNN3, ZFP36L2, NGF, TXN, PLA2G4A, KCTD1, PSG9, TCEAL9, IKZF2, RB1CC1, MAF1, PSG6, SLC39A1, KIT, ANXA8L1, ZFP36, CTSD, TRPS1, PTGS2, CISH, LGALS3, SLC31A2, RBP1,
EHF, GNG5, HSPB1, EPHA2, LDHA, LURAP1L, FLRT3, NAV2, HBP1, TXNIP, ERBB3, PDHA1, PLAUR, TNIP1, MGAT4B, PRDX2, GNG5B, CD14, AHR, PLSCR1, KDM6B, GDI2, MARCKS, TNC, ATF7IP,
RSF1, SLC35E4, PLB1, HS3ST1, FOXI1, BSG, SSR2, FOSL1, IER3, TUBA1C, MPZL1, BASP1, KRT8, LMO4, MARCKSL1, ERRFI1, RPL15, SOX4, SRGN, TNIP3, PLEKHB1, CARD19, CRIP1, RAMACL, PDLIM3,
CTBP1, MBP, EIF3F, RBM47, RHOJ, PDGFA, DCTN3, KRT19, ARHGEF6, CXCL6, PRKCA, SRXN1, LRG1, SLC7A2, CLTA, LGALS7B, HP, TAX1BP3, SERPINH1, ANGPTL4, COL9A2, RALBP1, RRAS, LTF, ETV6,
RALY, MUC15, CLU, SDC4, MET, SLC66A2, TCF7L2, WFDC2, NECTIN1, CEP170B, TMEM176A, BZW2, IFNGR1, PKM, TMBIM1, TUBB6, PLAT, HAGH, MAT2B, ELF1, CD47, CST3, CLCF1, TMEM120A, SNRPGP15,
RNF19B, IGFBP7, TNFRSF21, TBCC, RHPN2, ERGIC3, PDE4B, SMOX, RPS27, RFTN1, NOP53, APRT, CX3CL1, P2RY6, TM4SF1, AEN, LZTS2, HSP90AA1, PIK3C2A, EMID1, NUS1, SFI1, TOP1, NFKB1, CEL,
ANXA2, CDCP1, UBA52, STAP2, MKRN1, FTH1

Set: PMC8719356-NIHMS1762846-supplement-2.xlsx-cluster EC2 X Cluster EC1-ID TCF15
Study: PMC8719356
